Organism: Homo sapiens
Source: Harmonizome dataset COMPARTMENTS Text-mining Protein Localization Evidence Scores
Set type: cellular component
Association: protein-cellular component associations from automated text-mining of biomedical literature
Measurement: association by text-mining

Genes (221):
G3BP1, TIA1, PABPC1, FUS, ATXN2, DCP1A, RASA1, CAPRIN1, DDX6, EIF2S1, TIAL1, ELAVL1, LSM14A, DCP2, EIF4G1, TARDBP, EIF4E, TSPO, XRN1, OGFOD1, AGO2, YBX1, SAMD4A, PUM1, LSM14B,
FXR1, TDRD3, G3BP2, HNRNPA1, LSM12, RC3H2, SH3BP5, C9orf72, TAF15, DCP1B, DDX19B, STAU1, ZNF318, CASC3, USP10, EIF2AK1, CPEB1, KHDRBS1, MAPKBP1, EIF4A1, KHSRP, IGF2BP3, SERBP1, ATXN2L, ADARB1,
UBQLN2, LARP4B, DHX36, RBM42, IFIH1, HNRNPA2B1, DDX1, CIRBP, PUM2, MEX3B, ZC3HAV1, SPATS2L, RC3H1, EIF2AK4, WDR62, RIGI, RPS23, IGF2BP1, DDX17, CELF1, RACK1, TPRKB, EIF4B, DZIP1, SRSF3,
ANG, MSI1, EIF3B, PRR5L, DDX56, TNRC6C, LSM1, APOBEC3G, AGO1, GIGYF2, DHPS, HSF1, RBM4, DDX5, MEX3C, EDC3, MSI2, GBP3, EIF4E2, PKP3, PATL1, DND1, SMN2, TBC1D24, NANOS3,
SH2D3C, WDFY1, TDRD6, RRM2, MEX3D, RRM1, DYRK3, INCA1, ZNF692, PARP15, HNRNPDL, ARHGAP8, VCP, PABPC4, IPPK, LSM6, PPP1R15A, HNRNPC, PRMT1, ZBP1, PCBP2, EWSR1, RBPMS, RPL28, APOBEC3F,
CNTN4, HSPA4, TSPAN2, HABP4, UFD1, CPEB4, SMN1, CNOT6, EDC4, DERA, CCAR1, MAEL, ATE1, ZFP36L1, MIR25, ZC3H12D, CERKL, PTBP1, PDCD10, UBL4A, FMR1, IFNL2, SNRNP200, ZC3H12A, DAZAP2,
USP18, MOV10, CELF2, CALR, MIR10B, IGF2BP2, PKP1, ILF3, EIF4H, TDRD1, DDX39A, FBXO7, CCNF, HSP90AA1, POU4F3, RPS6, EEF1B2, MIRLET7B, EIF4EBP1, HDAC6, PQBP1, EIF2AK3, EIF3CL, PARG, HNRNPA3,
EIF3C, DDX47, ZFP36, AFM, AIFM1, EIF3F, QKI, PARN, RBM14, DHX9, PLIN4, SECISBP2, SQSTM1, SMG1, KCNG1, SYNCRIP, RNASEH2A, SPAG5, MAPK8, PLAA, ELAVL4, CDA, MTOR, FXR2, HNRNPK,
NUMB, VEZF1, RNASET2, YBX3, UPF2, SRP9P1, SRP9, DNAJB6, EIF2AK2, OGN, SRPK1, HTT, NAA50, MORF4, EIF4A3, MAGOHB, MAGOH, GRB7, ARL2, IGF2, NPAS4

Gene set: cytoplasmic stress granule
A dense aggregation in the cytosol composed of proteins and RNAs that appear when the cell is under stress. (Gene Ontology, GO_0010494)
